LINC01250
Homo sapiens, Enrichr library lncHUB lncRNA Co-Expression

Set type: genes whose expression correlates most with the named gene across public RNA-seq samples
Resource: https://amp.pharm.mssm.edu/lnchub/

Genes (100):
CELF3, SLC24A2, RIMBP2, SCN3B, UNC80, CHGA, C4orf50, SLC6A2, AKAIN1, INSRR, RAB3C, JAKMIP1, SCG2, CPLX2, TAGLN3, KCNG4, L1CAM, NAP1L5, EML5, TLX2, KCNH2, LRTM2, SKOR1, DIABLO, STRA6,
CDK5R2, GPR22, TPBGL, ST8SIA3, BSCL2, DYNC1I1, BEGAIN, RET, DDC, DMRTC1, DBH, CAMK4, CTSV, PCBP3, CHGB, UCHL1, INA, TMOD1, TMIE, RHBDL1, CFAP20, TSTD2, TERF2IP, ZNF540, HTATSF1,
KCNH5, CAMK2B, SHF, SEZ6L2, PLCXD3, RIPPLY2, SYT4, HCN1, CYB561, PRPH, PHOX2A, MAB21L1, TMEM130, DRD2, CALM2, STMN2, TH, MRAP2, FAM163A, ZFR2, KIAA1614, VWA5B2, TCEAL7, CACNA1B, PHOX2B,
CACNA2D3, SYP, HNRNPUL2-BSCL2, DISP2, CDH18, OPRM1, ATP1A3, DGKK, GCH1, NSMCE3, GUCY2F, APLP1, SCG5, PAK3, CHRNA3, HAND2, CELF4, TMEM179, GPRASP1, EPHA8, TTC8, PRCD, CHRNB4, ISL1, DMRTC1B
